# TG(20:3n6/22:6(4Z,7Z,10Z,13Z,16Z,19Z)/22:5(7Z,10Z,13Z,16Z,19Z))

Organism: Homo sapiens
Source: Harmonizome dataset HMDB Metabolites of Enzymes
Set type: metabolite
Association: protein-metabolite associations by manual literature curation
Measurement: association by literature curation

Genes (34):
- LIPA (lipase A, lysosomal acid type)
- MOGAT3 (monoacylglycerol O-acyltransferase 3)
- PNLIPRP2 (pancreatic lipase related protein 2 (gene/pseudogene))
- LIPF (lipase F, gastric type)
- CES1 (carboxylesterase 1)
- PNPLA4 (patatin like domain 4, phospholipase and triacylglycerol lipase)
- CETP (cholesteryl ester transfer protein)
- PNLIPRP1 (pancreatic lipase related protein 1)
- LIPE (lipase E, hormone sensitive type)
- LIPG (lipase G, endothelial type)
- PNLIP (pancreatic lipase)
- CPT1B (carnitine palmitoyltransferase 1B)
- PLB1 (phospholipase B1)
- APOC3 (apolipoprotein C3)
- MOGAT2 (monoacylglycerol O-acyltransferase 2)
- CD36 (CD36 molecule (CD36 blood group))
- APOE (apolipoprotein E)
- DGAT1 (diacylglycerol O-acyltransferase 1)
- APOA1 (apolipoprotein A1)
- CEL (carboxyl ester lipase)
- LPL (lipoprotein lipase)
- APOA5 (apolipoprotein A5)
- DGAT2 (diacylglycerol O-acyltransferase 2)
- MTTP (microsomal triglyceride transfer protein)
- SLC27A1 (solute carrier family 27 member 1)
- CPT2 (carnitine palmitoyltransferase 2)
- CPT1A (carnitine palmitoyltransferase 1A)
- LIPC (lipase C, hepatic type)
- P4HB (prolyl 4-hydroxylase subunit beta)
- MGLL (monoglyceride lipase)
- APOA4 (apolipoprotein A4)
- APOB (apolipoprotein B)
- MOGAT1 (monoacylglycerol O-acyltransferase 1)
- PNPLA3 (patatin like domain 3, 1-acylglycerol-3-phosphate O-acyltransferase)

Link: http://www.hmdb.ca/metabolites/HMDB53998
